# BRD4 (bromodomain containing 4)

Organism: Homo sapiens
Source: LncTarD

Positively regulated targets (3):
- HOTAIR (HOX transcript antisense RNA): Glioblastoma, transcriptional regulation, chemoresistance(+);cell proliferation(+); PMID 26111795
- MAGI2-AS3 (MAGI2 antisense RNA 3): Gastric cancer, transcriptional regulation, cell invasion(+);cell migration(+);epithelial to mesenchymal transition(+); PMID 31837602
- MANCR (mitotically associated long non coding RNA): Prostate cancer, cell invasion(+);cell migration(+); PMID 32199616
